# type 3 melanocortin receptor binding (GO:0031781)

Organism: Mus musculus
Source: miEAA, GO Annotations indirect mature

microRNAs (4):
mmu-miR-574-5p, mmu-miR-362-3p, mmu-miR-466i-3p, mmu-miR-329-3p
